Organism: Homo sapiens
Source: Rat Genome Database disease ontology annotations
Evidence codes: IAGP association of genotype and phenotype

Genes annotated directly (1):
- ADCY5 (adenylate cyclase 5): IAGP from ClinVar PMID:11310626

Further genes annotated to more specific terms (70):
SPTBN4, CHN1, PMPCA, GFAP, MAPK8, BTD, CDK5, HOXB1, PTCH2, BDNF, MIR125A, MMACHC, NTRK2, WDR45, AIF1, AFG2B, HSPB7, PPIA, FOS, ADAMTS8, CDH11, ADSS1, GABRG1, MRPL28, ZNF787,
CTSS, MMP9, TUBB6, PLXND1, CD59, ADCYAP1, UBE3B, MAPK3, CALCA, PRKCG, HLA-A, INTS6L, NONO, TP53, PHIP, GFRA1, ATF2, EHMT1, CSF1, ITPR1, CHD7, MAPK1, CCR3, HECW2, MYMX,
TNF, DYRK1A, EBF3, HGF, GARIN4, CDK5R1, NDUFA5, ASH1L, ATP13A2, EYA1, MYMK, POMC, RET, CLU, MAPK9, MT3, IL1B, PLCB2, GRIN1, GRIN2A

Disease: facial nerve disease
A cranial nerve disease that is located in the facial nerve (seventh cranial nerve.
Identifier: DOID:1756
Synonyms: acquired facial neuropathy; cranial nerve VII diseases; cranial nerve VII disorders; Facial Myokymia; Facial Myokymias; facial nerve diseases
Parent terms: is a mouth disease; is a cranial nerve disease
Child terms with annotated genes: Moebius syndrome (15); facial neuralgia (20); facial paralysis (17); facial hemiatrophy (4); Melkersson-Rosenthal syndrome (1); Facial Nerve Injuries (12); Paralytic Ectropion (1)
